# motor neuron migration (GO:0097475)

Organism: Rattus norvegicus
Source: miEAA, GO Annotations indirect mature

microRNAs (4):
rno-miR-150-5p, rno-miR-203a-3p, rno-miR-29a-3p, rno-miR-29b-3p
